# catalytic activity, acting on DNA

Organism: Xenopus laevis
Source: Gene Ontology annotations
Aspect: molecular function
Evidence codes: IEA electronic annotation

Catalytic activity that acts to modify DNA.

Genes annotated directly (3):
- fen1.L (flap structure-specific endonuclease 1 L homeolog): enables, IEA
- fen1.S (flap structure-specific endonuclease 1 S homeolog): enables, IEA
- dmc1.L (DNA meiotic recombinase 1 L homeolog): enables, IEA

Further genes annotated to more specific terms (161):
alkbh1.L, alkbh2.L, alkbh3.L, apex1.L, apex1.S, apex2.L, aplf.L, ascc3.L, atrip.S, atrx.L, blm.L, blm.S, brip1.L, chd8.L, chd8.S, chtf18.L, cry-dash.L, ddx1.L, ddx11.L, dffb.S, dhx9.L, dhx9.S, dna2.S, dnase1.L, dnase1l1.S,
dnase1l2.L, dnase1l2.S, dnase1l3.L, dnase1l3.S, dnase2.L, dnase2b.S, dnmt1.L, dnmt1.S, dnmt3a.S, dntt.L, ercc2.L, ercc3.L, ercc4.L, ercc6l.L, exd2.L, exd2.S, exo1.S, fancm.L, fto.L, helb.L, ighmbp2.L, ino80.L, lig1.L, lig3.L, lig4.L,
mbd4.L, mcm2.L, mcm2.S, mcm3.L, mcm4.L, mcm4.S, mcm5.L, mcm5.S, mcm6.2.L, mcm6.L, mcm6.S, mcm7.L, mcm7.S, mcm8.L, mcm9.L, mgme1.L, mgme1.S, mlh1.S, mlh3.L, mpg.L, mre11.L, msh2.L, msh3.L, msh5.L, msh6.L,
mus81.L, mutyh.L, neil2.L, neil3.L, nipbl.L, nipbl.S, ogg1.L, pgbd5.L, pgbd5.S, phr.L, pif1.L, pld3.L, pms1.S, pms2.L, pola1.S, polb.S, pold1.L, pole.L, polg.L, polh.S, poli.S, polk.L, poll.L, polm.S, polq.L,
primpol.L, rad17.L, rad51.L, rad51.S, rad51c.L, rad51d.L, rad9a.L, rad9b.L, rbbp4.S, recql.L, recql4.L, recql5.L, rev1.L, rev1.S, rev3l.L, rev3l.S, rfc1.L, rfc3.L, rps3.L, rps3.S, rtel1.L, ruvbl1.L, ruvbl1.S, ruvbl2.L, ruvbl2.S,
slx1a.L, smarcad1.S, smarcal1.L, smug1.L, snd1.L, snd1.S, spo11.S, srcap.L, srcap.S, tatdn1.L, tatdn3.L, tdg.S, tdp2.S, tert.L, tet2.L, tet2.S, tet3.L, tet3.S, top1.2.S, top1.L, top2a.L, top2b.L, top2b.S, top3a.L, top3b.L,
trdmt1.L, trex2.S, ttf2.S, twnk.L, ung.L, wrn.L, xrcc3.L, xrcc5.L, xrcc6.L, zgrf1.L, zmcm3.L

Identifier: GO:0140097
Parent terms: is a catalytic activity, acting on a nucleic acid
Child terms with annotated genes: DNA strand exchange activity (3); DNA ligase activity (3); DNA photolyase activity (2); DNA topoisomerase activity (8); DNA nuclease activity (42); transposase activity (2); ATP-dependent activity, acting on DNA (77); DNA-methyltransferase activity (4); DNA N-glycosylase activity (9); DNA polymerase activity (18); DNA demethylase activity (4); 5'-deoxyribose-5-phosphate lyase activity (1); cohesin loader activity (2); tyrosyl-DNA phosphodiesterase activity (1); DNA 5-methylcytosine dioxygenase activity (4); DNA/DNA annealing activity (1)
